# SIK2 (salt inducible kinase 2)

Organism: Homo sapiens
Source: KEA3, PhosphoNetworks.rawKSI library
Content: substrates found on protein microarrays (PhosphoNetworks)

Substrates (25):
MDM2, MDM4, TERF2IP, ASAP3, PDS5A, MXD1, RXRG, UHMK1, RBM17, CHEK2, SFMBT1, CSRP3, ZBTB18, EXO5, KLHL25, PRKCD, UBL4B, CSDE1, TBX20, RBM46, WWP1, TFAM, BMX, GPBP1L1, ZAP70
